# TG(20:2n6/20:4(8Z,11Z,14Z,17Z)/20:4(8Z,11Z,14Z,17Z))

Organism: Homo sapiens
Source: Harmonizome dataset HMDB Metabolites of Enzymes
Set type: metabolite
Association: protein-metabolite associations by manual literature curation
Measurement: association by literature curation

Genes (34):
- APOA1 (apolipoprotein A1)
- APOA4 (apolipoprotein A4)
- APOA5 (apolipoprotein A5)
- APOB (apolipoprotein B)
- APOC3 (apolipoprotein C3)
- APOE (apolipoprotein E)
- CD36 (CD36 molecule (CD36 blood group))
- CEL (carboxyl ester lipase)
- CES1 (carboxylesterase 1)
- CETP (cholesteryl ester transfer protein)
- CPT1A (carnitine palmitoyltransferase 1A)
- CPT1B (carnitine palmitoyltransferase 1B)
- CPT2 (carnitine palmitoyltransferase 2)
- DGAT1 (diacylglycerol O-acyltransferase 1)
- DGAT2 (diacylglycerol O-acyltransferase 2)
- LIPA (lipase A, lysosomal acid type)
- LIPC (lipase C, hepatic type)
- LIPE (lipase E, hormone sensitive type)
- LIPF (lipase F, gastric type)
- LIPG (lipase G, endothelial type)
- LPL (lipoprotein lipase)
- MGLL (monoglyceride lipase)
- MOGAT1 (monoacylglycerol O-acyltransferase 1)
- MOGAT2 (monoacylglycerol O-acyltransferase 2)
- MOGAT3 (monoacylglycerol O-acyltransferase 3)
- MTTP (microsomal triglyceride transfer protein)
- P4HB (prolyl 4-hydroxylase subunit beta)
- PLB1 (phospholipase B1)
- PNLIP (pancreatic lipase)
- PNLIPRP1 (pancreatic lipase related protein 1)
- PNLIPRP2 (pancreatic lipase related protein 2 (gene/pseudogene))
- PNPLA3 (patatin like domain 3, 1-acylglycerol-3-phosphate O-acyltransferase)
- PNPLA4 (patatin like domain 4, phospholipase and triacylglycerol lipase)
- SLC27A1 (solute carrier family 27 member 1)

Link: http://www.hmdb.ca/metabolites/HMDB53597
